Scoc
Mus musculus, miEAA, miRTarBase mature

microRNAs (6):
mmu-miR-3088-3p, mmu-miR-381-3p, mmu-miR-433-3p, mmu-miR-539-3p, mmu-miR-664-3p, mmu-miR-669f-3p
